Organism: Mus musculus
Source: Gene Ontology annotations
Aspect: biological process
Evidence codes: IBA biological aspect of ancestor; IDA direct assay; IEA electronic annotation; IGI genetic interaction; IMP mutant phenotype; ISO sequence orthology; ISS sequence or structural similarity

Genes annotated directly (12):
- Tnn (tenascin N): involved in, IDA PMID:12812753
- Gpr173 (G-protein coupled receptor 173): acts upstream of or within, IGI with Stat3 PMID:23321696; IGI with Gnrh1 PMID:23321696; IMP PMID:23321696
- Nrg3 (neuregulin 3): acts upstream of or within, IDA PMID:22376909
- Stat3 (signal transducer and activator of transcription 3): acts upstream of or within, IGI with Gpr173 PMID:23321696; IGI with Gnrh1 PMID:23321696
- Gsk3b (glycogen synthase kinase 3 beta): involved in, ISO
- Srgap2 (SLIT-ROBO Rho GTPase activating protein 2): involved in, ISS; ISO
- Nrg1 (neuregulin 1): acts upstream of or within, IDA PMID:22376909
- Col3a1 (collagen, type III, alpha 1): involved in, IMP PMID:21768377
- Nexmif (neurite extension and migration factor): involved in, IBA; ISO; IEA
- Gnrh1 (gonadotropin releasing hormone 1): acts upstream of or within, IDA PMID:23321696; IGI with Stat3 PMID:23321696; IGI with Gpr173 PMID:23321696
- Adgrg1 (adhesion G protein-coupled receptor G1): involved in, IMP PMID:18509043
- Erbb4 (erb-b2 receptor tyrosine kinase 4): acts upstream of or within, IMP PMID:22376909

GO term: negative regulation of neuron migration
Any process that stops, prevents or reduces the frequency, rate or extent of neuron migration.
Identifier: GO:2001223
Synonyms: negative regulation of neuron chemotaxis; negative regulation of neuronal migration
Parent terms: is a negative regulation of cell migration; is a regulation of neuron migration
Regulates: negatively regulates neuron migration
